Organism: Bos taurus
Source: Gene Ontology annotations
Aspect: biological process
Evidence codes: IBA biological aspect of ancestor; IEA electronic annotation; ISS sequence or structural similarity

Genes annotated directly (2):
- ARHGAP29 (Rho GTPase activating protein 29): involved in, IBA
- CYRIB (CYFIP related Rac1 interactor B): involved in, ISS

Genes annotated directly: involved in, IEA (4):
- ARHGAP12 (Rho GTPase activating protein 12)
- ARHGAP25 (Rho GTPase activating protein 25)
- CGNL1 (cingulin like 1)
- SH3BP1 (SH3 domain binding protein 1)

Further genes annotated to more specific terms (33):
- ARHGAP30 (Rho GTPase activating protein 30)
- ARHGAP44 (Rho GTPase activating protein 44)
- BCL6 (BCL6 transcription repressor)
- CCDC125 (coiled-coil domain containing 125)
- CHORDC1 (cysteine and histidine rich domain containing 1)
- CUL3 (cullin 3)
- DLC1 (DLC1 Rho GTPase activating protein)
- EPHB2 (EPH receptor B2)
- FBP1 (fructose-bisphosphatase 1)
- FLCN (folliculin)
- KANK1 (KN motif and ankyrin repeat domains 1)
- KCTD13 (potassium channel tetramerization domain containing 13)
- LZTR1 (leucine zipper like post translational regulator 1)
- MAPKAP1 (MAPK associated protein 1)
- MYOC (myocilin)
- NUP62 (nucleoporin 62)
- RASA2 (RAS p21 protein activator 2)
- RASA3 (RAS p21 protein activator 3)
- RASA4B (RAS p21 protein activator 4B)
- RASAL1 (RAS protein activator like 1)
- RASAL3 (RAS protein activator like 3)
- RASIP1 (Ras interacting protein 1)
- RIPOR2 (RHO family interacting cell polarization regulator 2)
- SCAI (suppressor of cancer cell invasion)
- SPRED1 (sprouty related EVH1 domain containing 1)
- SPRED3 (sprouty related EVH1 domain containing 3)
- SPRY1 (sprouty RTK signaling antagonist 1)
- SPRY2 (sprouty RTK signaling antagonist 2)
- SPRY4 (sprouty RTK signaling antagonist 4)
- STAMBP (STAM binding protein)
- SYNGAP1 (synaptic Ras GTPase activating protein 1)
- TNFAIP1 (TNF alpha induced protein 1)
- WNT4 (Wnt family member 4)

GO term: negative regulation of small GTPase mediated signal transduction
Any process that stops, prevents, or reduces the frequency, rate or extent of small GTPase mediated signal transduction.
Identifier: GO:0051058
Synonyms: down regulation of small GTPase mediated signal transduction; down-regulation of small GTPase mediated signal transduction; downregulation of small GTPase mediated signal transduction; negative regulation of small GTPase-mediated signal transduction
Parent terms: is a regulation of small GTPase mediated signal transduction; is a negative regulation of intracellular signal transduction
Regulates: negatively regulates small GTPase-mediated signal transduction
Child terms with annotated genes: negative regulation of Rac protein signal transduction (1); negative regulation of Rho protein signal transduction (14); negative regulation of Ras protein signal transduction (18)
